Relations of Homo sapiens RPS4Y2 in curated interaction databases, through Pathway Commons

RPS4Y2 interacts with ABT1 (BioGRID) [PMID 33961781]; ANLN (BioGRID) [PMID 31586073]; AURKB (BioGRID) [PMID 31586073]; CCDC97 (BioGRID) [PMID 33961781]; CHMP4B (BioGRID) [PMID 31586073]; CHMP4C (BioGRID) [PMID 31586073]; CIT (BioGRID) [PMID 31586073]; CSNK1E (BioGRID) [PMID 28514442, 33961781]; DAXX (BioGRID) [PMID 33961781]; DGCR8 (BioGRID) [PMID 33961781]; DNASE1L1 (BioGRID) [PMID 33961781]; ECT2 (BioGRID) [PMID 31586073]; EMILIN1 (BioGRID) [PMID 33961781]; FGFBP1 (BioGRID) [PMID 33961781]; FTL (BioGRID) [PMID 33961781]; H1-1 (BioGRID) [PMID 33961781]; H1-4 (BioGRID) [PMID 33961781]; H2AC11 (BioGRID) [PMID 33961781]; H2AC13 (BioGRID) [PMID 33961781]; H2AC15 (BioGRID) [PMID 33961781]; H2AC16 (BioGRID) [PMID 33961781]; H2AC17 (BioGRID) [PMID 33961781]; HECTD1 (BioGRID) [PMID 33711283]; HEXIM1 (BioGRID) [PMID 29845934]; KIF14 (BioGRID) [PMID 31586073].
RPS4Y2 interacts with KIF20A (BioGRID) [PMID 31586073]; KIF23 (BioGRID) [PMID 31586073]; KLRG2 (BioGRID) [PMID 33961781]; KRR1 (BioGRID) [PMID 33961781]; LARP7 (BioGRID) [PMID 29845934]; LIN28A (BioGRID) [PMID 33961781]; LRRC46 (BioGRID) [PMID 33961781]; LYAR (BioGRID) [PMID 33961781]; MAGEB2 (BioGRID) [PMID 33961781]; MBNL1 (BioGRID) [PMID 33961781]; MEPCE (BioGRID) [PMID 29845934]; MFAP4 (BioGRID) [PMID 33961781]; MRPL2 (BioGRID) [PMID 33961781]; NEIL1 (BioGRID) [PMID 33961781]; NEUROG3 (BioGRID) [PMID 33961781]; OIT3 (BioGRID) [PMID 33961781]; PRC1 (BioGRID) [PMID 31586073]; PRKRA (BioGRID) [PMID 33961781]; RBM4B (BioGRID) [PMID 33961781]; RPL13 (BioGRID) [PMID 33961781]; RPL14 (BioGRID) [PMID 33961781]; RPL19 (BioGRID) [PMID 33961781]; RPL3 (BioGRID) [PMID 33961781]; RPL36AL (BioGRID) [PMID 33961781]; RPL4 (BioGRID) [PMID 33961781].
RPS4Y2 interacts with RPL7A (BioGRID) [PMID 33961781]; RPLP0 (BioGRID) [PMID 33961781]; RPS10 (BioGRID) [PMID 33961781]; RPS16 (BioGRID) [PMID 33961781]; RPS19 (BioGRID) [PMID 33961781]; RPS2 (BioGRID) [PMID 33961781]; RPS3A (BioGRID) [PMID 33961781]; RPS4Y1 (BioGRID) [PMID 26186194, 28514442, 33961781]; RPS6 (BioGRID) [PMID 33961781]; RPS8 (BioGRID) [PMID 33961781]; RPSA (BioGRID) [PMID 33961781]; RPSA2 (BioGRID) [PMID 33961781]; RUFY1 (BioGRID) [PMID 36282215]; SET (BioGRID) [PMID 33961781]; SNIP1 (BioGRID) [PMID 30404004]; SRP14 (BioGRID) [PMID 33961781]; SURF6 (BioGRID) [PMID 33961781]; ZNF346 (BioGRID) [PMID 33961781]; ZNF428 (BioGRID) [PMID 33961781]; ZNF668 (BioGRID) [PMID 33961781]; ZNF746 (BioGRID) [PMID 25315684]; ZNRD2 (BioGRID) [PMID 33961781].